GO term: cell migration involved in heart development
Species: Homo sapiens
Database: Gene Ontology annotations
Description: The orderly movement of a cell from one site to another that will contribute to the progression of the heart over time, from its initial formation, to the mature organ.
Identifier: GO:0060973
Parent terms: is a cell migration; part of heart development
Child terms with annotated genes: cardiac neural crest cell migration involved in outflow tract morphogenesis (5); cell migration involved in endocardial cushion formation (3); cell migration to the midline involved in heart development (1); proepicardium cell migration involved in pericardium morphogenesis (1); cell migration involved in heart formation (2); cell migration involved in coronary vasculogenesis (2); cell migration involved in coronary angiogenesis (1)
Aspect: biological process
Evidence codes: IEA electronic annotation

Genes annotated directly (2):
- POPDC1 (popeye domain cAMP effector 1): involved in, IEA
- NDRG4 (NDRG family member 4): involved in, IEA

Further genes annotated to more specific terms (13):
CDC42 DCHS1 EDN1 EDNRA FLRT3 FOLR1 MESP1 MIR1-1 NOTCH1 PDGFRB PITX2 SNAI2 TBX5
